# PAX5 (paired box 5)

Organism: Homo sapiens
Source: ChEA3 tissue library, urinary
Content: genes co-expressed with the factor in samples of this tissue

Co-expressed genes (300):
CD180, HEMGN, CD19, GOLGA2P11, CD40LG, KRT73, SPTA1, TAC4, CHRNA2, RP11-330H6.5, SRRM4, FAM216B, AL596220.1, RP11-157L3.11, HLA-F, FAM180B, C10orf53, RP11-12A20.7, PLA2G7, KASH5, LST1, CYLC2, CBFA2T3, KRT26, OR7A17,
RP1-130L23.1, THAP12P9, OR7E162P, AL138479.3, FAM120C, CTD-2179L22.1, IL5RA, RPL7P11, TREML2, SSX5, KCNK10, RP3-393P12.1, DRC5, NCOR1P1, ACTG1P9, SEC63P1, CCN5, GPX6, CACNG3, CCDC13, SLC18A1, PRKAR1AP1, SPATA2P1, HNRNPA3P15, CTB-95D12.1,
IRAK1BP1, TNFRSF13B, RP4-682C21.2, PFN1P10, CACNA1F, TXLNB, PTMAP8, GFRAL, HNRNPA3P1, RP11-814E24.1, AC016712.2, CD300E, SMIM21, CACNG2, HSP90AB3P, PHOX2A, PTMAP2, RPL4P4, RPL30P2, POLR2MP1, RP11-480I12.2, RIOK3P1, RP11-673E1.3, SSX2B, ACTG1P17,
HSP90AB7P, BLK, GYPA, CYCSP52, RPL23AP66, PMP2, RP11-548K12.1, PDIA3P1, PTGES3P1, RPH3A, AC009413.2, FASLG, SSX13P, EIF5P1, HNRNPA3P2, YWHAEP5, RP11-386M24.4, PIPSL, AC007238.1, NACA3P, RP11-548K12.2, RP11-23F23.3, PFN1P1, AC012066.1, RP11-1217F2.1,
FCN1, BORCS8, NDUFB5P1, AC005795.1, GLUD2, NUCKS1P1, GRK6P1, RP11-129H15.4, HNRNPA1P18, ZNF625, AC104076.2, CTD-2122P11.1, KCNA4, BRAFP1, MTRNR2L13, ANP32BP3, RP6-218J18.2, TUBB8, RGPD1, UBBP4, RBMY2FP, RP11-343B5.1, POTEJ, CR1L, RP13-75G22.1,
RP11-110J1.2, RP11-295H24.3, RP4-791C19.1, UBBP1, WASF4P, RPL4P3, HSP90AA6P, RP11-32B5.1, ELL2P1, RPL17P51, RP11-490K7.1, RP11-161H23.10, KCNJ5, AC099535.4, ST13P18, PTBP1P, CTC-512J14.7, RP11-313E4.1, RP4-592A1.2, SDAD1P2, RPS4XP6, RPS4XP3, RPSAP28, USP8P1, AC108039.1,
RP11-585F1.8, OR7E59P, RP11-1109M24.14, RPL7AP38, MTHFD1P1, RP11-154D3.1, AC138517.6, DIPK1C, RP13-93L13.2, EEF1B2P2, RP11-759L5.2, RP11-641A6.5, RAP1BP1, RPS7P11, HNRNPH1P3, ACTG1P21, C10orf71, SEPTIN7P8, RP11-746M1.8, USP9YP21, RP5-836E8.1, CTB-85P21.1, RPL5P29, RP11-676M6.1, EEF1A1P7,
EEF1A1P12, PFN1P11, RP11-641C17.1, CTD-2269E23.2, RPL36AP6, AC013470.6, NPM1P43, RP1-146I3.1, RBM8B, EEF1A1P27, RPL17P20, RPL35P5, RPS7P6, DHX9P1, AC017079.3, UBBP3, RP11-229A12.2, RPLP1P11, RP11-85G20.2, RP11-329A14.2, ACTR3P3, RPS23P7, HNRNPA1P46, RP11-347H15.2, ZNF233,
OLA1P1, CHCHD3P3, SUCLA2P3, RP11-672L10.5, AC114755.4, RP11-126D17.1, RP11-538P18.1, PRR13P4, RP11-524L6.2, AC079248.1, RP11-252I13.1, GAPDHP51, RP4-803A2.1, BTF3L4P3, HNRNPA1P43, RP11-51O6.1, HNRNPA1P64, CTA-714B7.4, RP11-241J12.3, RP11-30M20.1, RP11-147K6.2, RP11-438L7.3, AC005077.7, MTCO1P53, H3-5,
AC068137.13, RP11-411B10.5, MTND5P10, RP11-92C4.4, CDC42P6, RPS4XP10, CLIC4P1, SSX7, HMGN2P22, RP11-369G6.2, RP11-440K22.1, ALDOAP2, SSX2, GOT2P2, RP11-185N2.1, POTEKP, RP11-697N18.1, AC002056.3, SERBP1P6, R3HDM2P2, RP6-204F4.2, RP11-334L9.1, PTMAP1, RP11-359B20.1, HSP90AB6P,
RP11-956A19.1, TARM1, HSP90B2P, RPL37AP8, RP4-580O19.2, COPS5P1, ARL2BPP2, ACTBP11, RP11-124D2.7, RPS4XP17, DMRTC1, RPL10P1, ARL6IP1P1, PA2G4P2, HSP90AA5P, ABCD1P5, RP11-215P8.1, FAM9A, RPL19P14, RP11-482L11.1, RP3-432I18.1, EEF1A1P17, RP11-119H12.1, DNAJA1P5, VWA8P1,
RP4-570O12.2, RP3-406A7.3, TMED10P1, C11orf21, COP1P1, RPL23AP35, RP11-543E8.2, HNRNPA3P16, STK24P1, RP6-29D12.3, NPM1P6, NPM1P49, GPR21, RP11-57K17.1, RP11-166J22.1, RP11-204K16.1, RP11-168J18.6, RPS15AP9, TUBB4BP7, RPL24P4, RP11-286H14.4, PAX4, CDV3P1, HSPA1L, RP11-123M21.2
